negative regulation of viral process (GO:0048525)
Homo sapiens, miEAA, GO Annotations indirect mature

microRNAs (109):
hsa-miR-1273c, hsa-miR-6500-3p, hsa-miR-92a-3p, hsa-miR-3192-5p, hsa-miR-3160-3p, hsa-miR-25-3p, hsa-miR-6785-5p, hsa-miR-3689b-3p, hsa-miR-6799-5p, hsa-miR-450a-1-3p, hsa-miR-942-5p, hsa-miR-367-3p, hsa-miR-4329, hsa-miR-6754-3p, hsa-miR-214-3p, hsa-miR-383-3p, hsa-miR-6893-5p, hsa-miR-6516-5p, hsa-miR-6508-3p, hsa-miR-4768-5p, hsa-miR-499a-5p, hsa-miR-3681-3p, hsa-miR-30c-2-3p, hsa-miR-1227-3p, hsa-miR-363-3p,
hsa-miR-30b-3p, hsa-miR-940, hsa-miR-4768-3p, hsa-miR-6833-3p, hsa-miR-550b-2-5p, hsa-miR-4325, hsa-miR-4524b-3p, hsa-miR-6745, hsa-miR-3122, hsa-miR-6884-5p, hsa-miR-6499-3p, hsa-miR-208a-3p, hsa-miR-34b-3p, hsa-miR-5186, hsa-miR-92b-3p, hsa-miR-32-5p, hsa-miR-4722-5p, hsa-miR-4311, hsa-miR-24-3p, hsa-miR-887-5p, hsa-miR-7851-3p, hsa-miR-3929, hsa-miR-7703, hsa-miR-4728-5p, hsa-miR-3191-5p,
hsa-miR-4433a-3p, hsa-miR-128-3p, hsa-miR-4478, hsa-miR-6883-5p, hsa-miR-7110-3p, hsa-miR-4743-3p, hsa-miR-7160-5p, hsa-miR-6788-5p, hsa-miR-4726-5p, hsa-miR-665, hsa-miR-619-3p, hsa-miR-7106-5p, hsa-miR-548ao-3p, hsa-miR-412-3p, hsa-miR-3689c, hsa-miR-4635, hsa-miR-3913-5p, hsa-miR-1273h-5p, hsa-miR-3664-5p, hsa-miR-6740-3p, hsa-miR-558, hsa-miR-4487, hsa-miR-4696, hsa-miR-6780a-5p, hsa-miR-7977,
hsa-miR-6837-3p, hsa-miR-6808-5p, hsa-miR-6845-3p, hsa-miR-483-5p, hsa-miR-1827, hsa-miR-30c-1-3p, hsa-miR-455-3p, hsa-miR-3667-5p, hsa-miR-3683, hsa-miR-363-5p, hsa-miR-6779-5p, hsa-miR-3689a-3p, hsa-miR-4649-3p, hsa-miR-485-5p, hsa-miR-6873-3p, hsa-miR-6513-5p, hsa-miR-6728-3p, hsa-miR-216a-3p, hsa-miR-6089, hsa-miR-450a-5p, hsa-miR-3614-5p, hsa-miR-4284, hsa-miR-4640-5p, hsa-miR-208b-3p, hsa-miR-6809-3p,
hsa-miR-3117-5p, hsa-miR-129-5p, hsa-miR-149-3p, hsa-miR-4778-5p, hsa-miR-3658, hsa-miR-3165, hsa-miR-6817-3p, hsa-miR-5693, hsa-miR-4524a-3p
